Organism: Mus musculus (genes given as human orthologs)
Source: Harmonizome dataset Allen Brain Atlas Adult Mouse Brain Tissue Gene Expression Profiles
Set type: tissue
Association: gene-tissue associations by differential expression of gene across tissues
Measurement: gene expression by in situ hybridization

High expression (916):
ASCL2, LRRC25, ZCWPW2, MDGA2, SLAIN1, AOC2, CFAP53, ANKRD13C, ACO2, GEN1, MISO1, RNF208, EVPL, CHRAC1, SUN5, MYO1A, NUP54, TEKT5, RNASE11, TAF6L, SIGLEC1, SKP1, EVI2A, EMILIN1, MYH4,
APEX1, TBCB, TGFBRAP1, JMY, JMJD6, ANKH, HMGXB4, UGT2A3, VSNL1, PRCP, LMNTD2, ULK1, PPP2R5E, POLD3, SYT3, GALK2, THEM6, TMEM160, NFS1, C6orf47, BEST2, G6PC2, PCDHB5, FEZ1, EIF1AY,
DHX38, TMEM71, CFAP96, OR9Q1, EP400, NANS, TLR7, PGLS, MRPL45, RUNX3, BACC1, FAF1, EXO5, HDX, AMOTL2, ZNF212, NAT9, PRPF6, KBTBD11, TNS4, SLC9A1, NDUFS6, SPRTN, PFN2, NCBP1,
RRP36, SPICE1, ZSWIM8, ZNF438, OR1N2, CDKN2AIP, HSCB, HAPLN1, CDH7, CST9L, TRAPPC3, PLCD4, PI4K2A, RSPO4, BCKDHB, TANGO2, GARS1, SCFD2, SIGMAR1, BNIP3, ADCY4, MISP, PAQR9, CBX3, FGFBP3,
SDR9C7, CCDC154, LRP3, PTCD3, ZKSCAN2, NDUFB3, LYSMD2, RPL18A, NUP85, RNF216, HBP1, ZNF646, RAB10, ZZZ3, LOC100652824, EAF1, A3GALT2, PAX8, HAPLN4, S100A3, CRACR2B, GIMAP1-GIMAP5, SAMD4A, AP1M1, CENPU,
SERPINB12, ECI2, ACTL7A, TTLL1, DDA1, MRPS12, DDX56, NOL3, RNF157, ENTPD7, ARPC5L, OTOA, AHCYL1, SMCR8, NFASC, EML4, ZNF322, CMC1, SDHA, UFM1, CGRRF1, F10, FLYWCH1, GLRX, BPIFC,
TCAP, POC5, POLR1E, CTIF, EIF1AD, AMPH, RBKS, SPTA1, TCAF2, RNF126, M6PR, TRAF3IP3, BRICD5, FBLN7, FCHSD2, RNASEH2A, NDUFAF4, GNG3, FBXO16, GPR18, ASPNAT, THBS2, TSLIG3C, LAMTOR4, MRTO4,
TMCC3, KAZALD1, RPP14, PRELID3A, TIMM17A, RAB38, KCNQ4, NIT1, SKA2, PAOX, NR1I3, MAPK6, CCDC85B, TRPM2, TRIM2, CASP9, DDX59, FRAT2, RNASE6, CWF19L2, NCS1, ZC3H12C, OTOP2, XPO4, ASXL2,
GASK1B, TMEM242, DUSP28, ACBD6, FERMT3, MYDGF, LSG1, RABGEF1, DNAJC18, CTR9, ERCC6L2, OR5J2, CDC42BPG, BCL7B, ST8SIA1, ANKRD16, OSBPL6, TPRA1, NDRG1, IQCF5, EYA4, GBX2, CYP2C8, GHITM, GPAA1,
ECSCR, HIGD1A, SPAG1, ELMOD3, HIP1, OR51F2, NEK4, SLC30A8, MGAT3, REEP4, TULP1, CTRB2, STON2, TMEM25, LOC101928761, PLPP4, CBX4, H2AZ1, GAS2, BLVRA, KLHL40, ADTRP, PEX14, LRIG2, CEP290,
C2CD3, ZNG1A, GPR65, MUM1, ING5, PTGFR, CYP4F8, GSC, NECTIN4, NDUFV1, TNMD, PHLDA2, CAB39, VARS2, CHRNB1, ZNF691, NMUR1, TEN1, SSTR3, COX11, RPL4, TIFAB, STOML2, ZSWIM3, GEMIN7,
UBE4B, C19orf81, HIGD1B, NHERF2, WDTC1, MBD1, PCDHGB5, CLTA, DLX3, ZFYVE1, DDIT4, ZMYM1, IFT88, UBE2V1, USP25, KMT2B, SEPTIN14, GLUD1, GPANK1, SDF2, SPIRE2, KCTD15, CAMKMT, PCDHB11, TKTL1,
C1orf216, DGCR2, PATE2, BFAR, TGFB1I1, GDPGP1, CBLC, HABP4, POLM, CPM, CDNF, MAP3K13, CHPF2, RPS19BP1, DOK7, GPR84, MED4, FBXO31, DNAJC21, EMID1, FAHD1, TMEM234, PDHB, TPT1, ART3,
ITSN1, ANTXR2, IFT172, THNSL1, TRABD, CTSB, RSAD1, SLC22A8, CTSE, DHX34, TNK2, LITAF, MTUS2, UTP6, ERCC4, SYNCRIP, SNPH, ZNF217, ADAMTS20, VWA1, APOBR, TTI2, DNLZ, FAP, MED23,
SSTR5, DPP9, KANK4, GMNN, MUCL3, SSRP1, ELOA, PIGH, PPA1, SLC9A8, MTRES1, LDLRAP1, FSAF1, DPF2, SSC4D, ACSL6, EIF2B4, RUVBL1, KCNJ13, TNFRSF13B, GLUL, NR2C2AP, KHK, GBGT1, RANBP3,
POM121L2, RBM12, TMEM255B, SNRPD1, SART3, HCFC1R1, KLF8, PRSS46P, FIRRM, GGACT, ARMC6, IL18R1, PHOSPHO1, SLC9A7, NSD1, DOCK8, LOC152586, EIF3A, SAXO6, CBX8, ARMH4, STPG3, VTA1, THG1L, DRC3,
GUCA1B, MRPL16, NAP1L2, WNT11, NACC2, CLUH, OSCP1, CSRP3, TEAD2, ACTC1, EPRS1, TOM1L2, ARSI, CFAP263, FBXO40, SELENOT, GNPDA1, PHF24, PTTG1, NUDT21, CD177, FCAMR, HNRNPH2, RBCK1, CASTOR1,
KIAA0513, ACSS2, GJB5, B4GALT2, ZCCHC7, UBQLN1, OGG1, TMEM216, HDGF, ZMAT1, SUSD5, COPA, ACTR10, RHBDD3, NLRP10, TAS1R3, MEGF11, PAPOLA, XAF1, SCYL1, HSPB2, HCCS, PRKD2, RABEP2, CNFN,
ZFAND1, KARS1, IMPG2, CITED1, F13B, DCP2, SLC25A20, CHGA, EPHA10, PIGM, RPS18, ZNF511, TEX30, RTP1, CLGN, TRNAU1AP, MNS1, PRRT3, EZH1, PTHLH, MFSD2B, COQ6, ARHGEF6, LCN2, VPS53,
TLX1, TNNI2, KGD4, FKBP14, CGNL1, FNTA, OLFML3, INTS2, FBXL15, DNAJC8, MAD2L1BP, PHB2, PPP1R9B, MED20, SIRT5, SPATA20, MTREX, CORO6, ABCA5, HNRNPA2B1, UEVLD, OTUD4, INTS1, CETN2, TRMT10B,
GIMAP6, CLEC6A, COPS7B, MTHFD1L, TNFRSF21, KANK2, ERI2, ABCC10, INTS6L, RHOBTB1, ENTPD3, PARVA, TM4SF4, ZNF454, UPK1A, CAPRIN1, BCL2L15, ZNF764, KASH5, BTRC, VAMP8, PHOX2B, PRSS38, CCDC146, ASCC3,
SIRT2, E2F4, RRN3, ALG1, TOR1AIP1, FAM174C, DCAF12L2, CNTNAP1, NR6A1, SNORC, GAS1, SLC16A11, CTNNAL1, SCRT1, UBE2F, SYNE4, MRPL46, TERB2, ADRM1, CD320, KRT26, MTPAP, MAP7D2, MEPE, C2orf76,
SERPINB1, CCSER2, LAPTM5, TOMM34, TFAP2A, BCO1, NKIRAS2, ZFTA, ATP6V1D, XCR1, GPT, CCR7, VPS16, FRMD5, MCM7, ERAL1, TRIM37, PLIN4, FOXR2, SZRD1, LGI2, CENPL, BPGM, CFAP298, WBP4,
HOXC4, PRPS2, NDUFA12, RUNDC1, NDUFB6, DYNC1I1, TLCD3B, SLC25A12, CPVL, CAMK2G, GPR61, COMMD5, PC, GP6, NUDT15, JHY, TUT1, CPSF3, BAZ1B, DEPDC1B, EEFSEC, NUAK1, GATM, ANKRD26, CES3,
FRRS1, SVIP, TIMM8B, CARD9, NUDT11, ACTB, EARS2, PIGZ, SLC38A2, BARX1, TTC33, TMEM147, SACK1E, HGSNAT, BAZ2A, MTAP, ZNF551, CDKAL1, FGF12, GNPAT, GPN1, FZR1, LEP, ERBB2, R3HDML,
WDR72, OIT3, GNAZ, GJA8, PPP1R14B, EDARADD, ZNF597, MIDEAS, MYH11, TAS2R46, LRP12, BCAT1, YIF1A, LMOD2, DHRS7, TAX1BP1, FBXO2, ELOVL3, BCL9L, FBXO48, OR2T1, LRP2BP, GARIN2, MARCHF2, HAUS3,
DAD1, CHRNG, PDS5B, KIAA0930, MTA3, VWF, ALKBH6, TMEM140, TBC1D10B, NAALAD2, MYBBP1A, FBXO24, ATMIN, CC2D1B, NOP53, TBC1D2, CCDC22, LZTS2, PHPT1, TBC1D12, GRINA, SCN4B, TSG101, MAPK8, SLC60A2,
ARHGAP22, C5AR1, LPIN1, GNB5, CLPTM1, HMOX2, ANKRD11, KCNIP1, HEXIM1, SRPRA, IMPA1, NOM1, PROKR2, ADAM23, DOK4, SLC25A5, TOGARAM1, SEC14L4, TCIM, PGLYRP2, STAR, ASAH2, MAPKAPK5, B3GALT5, SBNO1,
SFRP1, CAPN2, ASPHD2, HHAT, FBXO3, NUDT9, RGCC, CBLIF, NCAPH2, DLAT, DNMBP, ADCYAP1R1, MAFB, P2RY1, FSCN2, ACOX2, C5orf47, CSAD, ACACB, SLC25A33, ESYT1, SLC39A14, NCAPD2, RNMT, PDE6D,
GMDS, PIK3R6, TTYH2, CCDC89, SURF2, GUSB, MRPS5, CPEB3, MOGAT1, MRPL20, CRISP2, PREB, ADSS1, ARHGEF39, UBTD1, SEC11C, ADGRG2, TDP2, GNAS, C2CD2, USP33, RGS7, ELAC2, URGCP, ATAD2B,
PLP1, PSTK, GPR119, PLEKHH1, KHDC4, APOA4, PCDHB15, LYPD6B, EGFL8, KIFC2, DBX2, PPARG, TRIM68, INKA1, CCL19, TROAP, ADAMTSL3, SLCO4A1, PSAT1, DBP, EVI2B, RARRES1, EIF5A2, SERPINB4, AP5Z1,
MAP7, PSTPIP2, ABCB9, PRPF8, PRMT3, NOL8, ATXN2, CLIC5, MMACHC, PRSS58, BMP5, PDZK1, CSRNP1, RPL14, LMTK1, GRXCR1, ARL5A, OR52H1, SHH, OR13D1, PLA2G2C, SLCO3A1, CSNK2B, CROT, FBXO36,
ZNF24, CAMTA1, SHARPIN, COX6B2, SEPTIN10, ZNF658, RILP, NFAT5, TBATA, ERCC3, MEDAG, PGBD1, ITPKC, PAFAH1B1, YAE1, UPP1, NHP2, MFSD8, CAPN1, SLC25A36, ATP6V1B1, TBXA2R, ZNF358, TMEM35A, COL4A6,
FAM241B, SLC38A9, AIFM1, HSPA4L, FASTKD1, TBX22, FCHSD1, H2AJ, KLF7, HOXA5, GPR152, GCM1, PAQR4, HSH2D, ABCG1, FLI1, MLXIP, MRPS2, MFSD6, GABRA3, MCTS1, DPYS, CHMP1A, ODAD3, SLC12A2,
TMEM245, ENDOV, PLK1, RBM19, WNK1, GALNT11, CRB2, MPPE1, WDR38, ZNF383, VPS37C, TMEM63A, NUTF2, AKAP6, PLK4, IKBKB, PPIB, CHGB, PAN2, KLC2, NTF4, FBN2, MMS22L, GTF2F2, KPNA1,
SFMBT2, SI, RANBP10, FBN1, ADAM33, SLC7A7, PDCD6IP, EFCAB14, NR1D1, SMS, IL17RC, GPR68, SEMA3D, LOC101928991, PNPLA6, ANKIB1, FUNDC1, OR5I1, HSD17B7, PGBDF, MCM5, BFSP1, RCBTB1, CD274, ADPRHL1,
TMEM238, TAF4B, BACE1, CDHR3, IQSEC3, RAB2B, AP1S3, PRXL2C, MECR, MRRF, C16orf95, KRT222, SF3B4, REX1BD, NUPR2, ZZEF1

Low expression (670):
TMEM179B, LRTM1, SIL1, FAM181B, ADAM10, TPD52, FAM229B, CCDC17, DAPP1, STXBP2, TPM3, NXPE4, ANKRD44, TNFSF15, ZFP36L2, ARPC3, AVL9, SERPINB7, TLCD2, NADK, LRRD1, RYBP, GJB4, PTPRN2, ZNF790,
KLHDC8B, TNFSF4, SYT9, POPDC1, KLRB1, FAM76A, CPA3, TNFSF8, CFAP95, BTBD7, TBXT, FBXO17, IFNE, PCP2, CDC42EP4, KPRP, CUZD1, GTF3A, TOLLIP, RHBDL1, GSX2, FMNL3, FERRY3, CGREF1, CASR,
AGR2, HDDC3, PTPRO, KCNMB4, LRRC8D, ESYT2, AGR3, PHYH, PHF13, PGRMC2, MFSD11, AREL1, GUCY1B1, CSGALNACT1, PDE5A, SPN, PIK3C2G, CAMKK2, SIN3A, PTK2B, SLC2A13, NOL4L, PTPN1, COMMD2, CBLL1,
ADCY6, ABHD14A, IHO1, IGHMBP2, DNAL4, RGL3, POLL, FER, EPS15, POLDIP3, TSPAN31, MCFD2, SRSF2, SH3PXD2A, MPZL3, ALPK3, PTPRU, TLN1, SSR4, PPRC1, CRYM, HIPK1, GABRD, HNF1A, PMEPA1,
NODAL, MYBPC3, CABYR, SAMD12, LRRC36, CFAP141, KRT40, PRR14, HEY1, DAPK1, IRX1, HEATR5A, NBEA, ADAMTS15, ABL2, DCTN4, SLC9A2, OSBP, FAM117B, SOX12, MFAP3, COPZ2, CNPY4, FLRT1, TMEM74,
ANKRD1, RREB1, CLPX, ORC6, IRF7, SSBP1, ZNF25, ARL6IP5, HEMGN, CIMIP6, MAP3K2, LIMD1, SNAI1, RNF151, SLIT3, SLC1A7, P4HA1, TFCP2L1, DCAF5, TMEM209, PLEKHM3, OPN4, ZNF462, ME3, DRD1,
SHISA2, BEX4, TRUB1, SAYSD1, MYO3A, PITPNM3, DMBT1, PHF3, CYC1, OR11H6, OPN3, RNF10, MBD6, CRYL1, RCOR2, MARCHF4, TRMT1, SYN2, CCDC97, LRRN2, PDGFC, ENOPH1, NTN4, RAB11FIP3, TSPOAP1,
UBALD2, PXYLP1, CDH11, DLGAP5, AGO1, NLRP6, FXR2, VLDLR, FAM91A1, AMBP, AMT, LURAP1, LYRM4, CHMP2A, NIN, VPS33A, SYNPO, RGS8, RD3, TMED10, AKT2, HES1, TAF1, PSME3IP1, NOS3,
GARIN5B, TMEM200A, KCTD19, PSPN, TRIM21, ADAMTS8, MORC2, PHF2, ZWINT, DYNLRB2, ART1, SLCO1A2, ATG9B, WDPCP, LAMP2, TOE1, PCDHB1, SEMA6C, MTA1, FADS2, ZSCAN29, ANKS1B, GLI1, GATA3, PRSS37,
CARD6, TMED1, RPL3L, ZSCAN22, PRRC1, NAGS, SLC35A1, RAB20, STK32B, DRC1, CPNE8, ALG10, KCNG3, FANCL, LDHA, CHD5, BRIP1, TSSC4, EHHADH, B3GALT4, MDM4, FEM1B, LCN12, GPR4, C6orf141,
SURF6, HPCAL4, ALDH4A1, ZNF428, SEC61B, GLB1, ITGA1, TRPS1, AKNA, SPINT2, RBM7, CPLANE2, CTH, SESTD1, ADAMDEC1, MYO1B, EBPL, CCND1, ZMYND8, MPEG1, PCBP4, COL6A2, EDC4, PIERCE2, COPZ1,
P2RX2, C8orf76, CACNB3, GPBAR1, CDK5, RTKN2, MEX3D, CXCL2, WT1, TBX6, TMEM38A, FAM81B, FBXL16, MARCHF10, PCDHGA7, MICU2, RPL27A, MINDY1, ESF1, ATAD5, STK38, GRIA1, SNX6, KIF23, FOXP4,
UXT, LLPH, RAB1A, RNASE9, FAM120C, RHOC, RAB11FIP4, PPP1R1B, SLC1A3, MBD4, SMAD5, HELZ, PEX11B, TNR, MEA1, UGT3A1, TMC3, ANKS3, TAF12, MTTP, ZNHIT2, SPATA24, GRM1, TRPC3, PEA15,
CCDC27, DAO, CDK5RAP3, SYT6, IGSF8, RPL31, USP28, ARFGAP2, RTL4, PPP1R18, GAPT, TBC1D10C, PROX1, CD300LG, RBM12B, SLC25A21, MORN1, SREBF2, SAXO5, RFC5, LRP4, CCDC138, GIGYF2, GAMT, SUN1,
STX12, STX5, ACKR2, AK7, MAOA, NELL2, HSPA12B, XPNPEP1, GGPS1, ROS1, GLT1D1, RDH10, GPR160, PLCH1, FOSB, ZER1, ZC2HC1B, GRIP1, FRY, PNISR, NEK6, HEPHL1, CAMK2B, KHSRP, SELENOV,
NRARP, CLPS, TSPAN11, RGL1, TRMT9B, SYCE3, TMEM151A, NFE2L1, EGR3, SMOX, CXCR4, EFNA2, BUB3, GDA, SAP30BP, LRRC19, SCN7A, RNASE10, TNFAIP3, UPF3B, MYO3B, CABP5, FXR1, BANF1, MANSC1,
TFAP2C, TMEM138, GTF3C1, CACNA1D, CHST10, CCNY, GPR153, LOC102723899, UCK1, RPL30, NSD3, SPCS2, RPAP3, ESYT3, NOBOX, CHRNA10, SLC10A5, C7, NOTO, EEF1B2, PGR, RIPK3, PDPN, SPRYD3, LAMP3,
CDIPT, ANKRD39, THEMIS, CHAC1, ST6GAL2, SMAP2, RAB3C, OAF, TMEM201, ZFP36, OXSM, SPATS1, RXRG, ARHGEF17, FANCB, ZDHHC7, BAIAP2, ARID3B, FGF3, ATP6V1F, SLC10A6, C4orf36, ANKRD52, DNASE1L2, NR2C2,
HOXA6, SLC25A42, SMIM23, NFYA, RPS3, CEND1, MAPK4, NEURL2, ZNF319, PHC1, HSPA2, TSKU, PI4KA, CBFA2T3, VHL, PEX11G, CYP7B1, TBC1D8, SLC41A2, CASP2, SRSF3, CNTNAP3, RSPH3, SEC22A, AJUBA,
IGSF21, FFAR3, SLC35F1, FOXF2, PGAP1, TMEM121, C12orf57, CCDC178, SYNGAP1, CLP1, SEMA3C, ARL2BP, LDB1, EPHX2, RPS15A, FYB1, KRTAP15-1, NME6, SMC1B, CTBS, SGSM2, RFX2, SARAF, LARS2, GPR22,
WFDC1, ADGRA1, RBM15, HSD17B14, LTBR, GPI, ADAMTS9, GALNT16, HMCES, TMEM212, MBOAT7, ARK2C, MALL, E2F7, RRP15, DSG4, COL25A1, NAGLU, CEBPE, XYLT2, TMEFF2, KCTD21, UTP18, CBY1, BRINP2,
GPA33, TGS1, ENPP5, RASL11A, PRMT2, EXOC3, NEDD8, CDH9, SLC16A7, IKZF2, CELF4, GRIK5, TMEM109, ZFP92, STX11, RETREG2, LINGO2, CWC22, SENP2, CRMP1, CFAP251, TAB1, CTRC, KCNA4, PNOC,
VGLL2, CLDN23, LOC102723903, TEX36, GOLM2, MIXL1, CPSF7, SH3D19, TGFBR3, SPRY4, SMPDL3A, TBX3, SLC25A44, PIANP, DNAH6, ARMC10, HNRNPC, PDK1, PIGY, FLRT3, IDH1, VAMP3, RNF215, DLGAP3, THAP12,
DZIP1L, MTMR4, SDK2, EME1, EIF5A, MRPL50, THNSL2, SETDB2, ADAM30, RTN1, GORASP2, NAGK, DCAF7, NEURL4, QTGAL, CEP95, MAMDC2, PPP1R2, OR5A1, GPR83, CIRSR, QRFP, SNTG2, CREB3, SLC44A5,
ENKUR, OR2AG1, DUSP13B, PRLHR, TRIP6, ARRDC5, STAU2, SH3KBP1, KANK1, KCND3, HSBP1, MKRN2OS, DRAM1, CD163, CNPY3, ACTR1B, STEAP3, CACNA2D1, MED16, KBTBD7, BBS1, GJC1, SLC66A2, PLCD3, TENT2,
ETFDH, CFAP45, PTK2, NUDCD1, C5orf34, GSTP1, MRGPRE, ANAPC16, MSR1, EMX2, RRAS2, BMP8A, FANCD2OS, ACTN1, KRABD3, CEP89, SH3BGRL3, GEMIN6, REM1, NPR3, PPIC, MSI1, KANSL2, SLC8B1, AJAP1,
ZFAND3, CAPN10, EPOR, LIMS2, CPXM2, NT5C2, MON1B, VAMP4, BBX, ATP6V1G2, SCML4, ZW10, MOV10L1, UNC80, SSMEM1, ABCB4, MYOCD, LCA5, PDZRN4, ORMDL1

Gene list: superficial stratum of r6Tr
